NONMMUG034010
Mus musculus, miEAA, NPInter mature

microRNAs (15):
- mmu-miR-302d-3p
- mmu-miR-500-3p
- mmu-miR-326-3p
- mmu-miR-294-3p
- mmu-miR-5127
- mmu-miR-211-5p
- mmu-miR-362-5p
- mmu-miR-7061-3p
- mmu-miR-295-3p
- mmu-miR-7670-3p
- mmu-miR-204-5p
- mmu-miR-188-5p
- mmu-miR-1249-3p
- mmu-miR-291a-3p
- mmu-miR-302b-3p
